Organism: Gallus gallus
Source: miRDB v6.0
Method: targets predicted by MirTarget, scored from 50 to 100; a score above 80 is most likely real

Predicted targets, score 80 to 90 (4):
- FZD8 (frizzled class receptor 8)
- PPP3CA (protein phosphatase 3, catalytic subunit, alpha isozyme)
- SEH1L (SEH1 like nucleoporin)
- TRIB2 (tribbles pseudokinase 2)

Predicted targets, score 90 to 100 (5):
KBTBD8, HS3ST2, SMARCA5, NR6A1, MTOR

Transcript models since retired from RefSeq, score 80 or more (3):
XM_015295253, XM_015295615, XM_414420

microRNA: gga-miR-99a-5p
